Cell type: Non-neuroendocrine cell, Liver
Species: Mus musculus
Database: CellMarker 2.0
Papers: Fragmentation of Small-Cell Lung Cancer Regulatory States in Heterotypic Microenvironments. Cancer research 2021 (PMID 33531375)
Tissue: Liver
Condition: normal

Marker genes (1):
- Igfbp7 (insulin-like growth factor binding protein 7): experiment (PMID 33531375)
